Set: GOMF_HYDROXYAPATITE_BINDING
Species: Mus musculus
Database: MSigDB 2026.2.Mm, GO molecular function
Description: hydroxyapatite binding
Exact source: GO:0046848

Members (8):
- 5530400C23Rik (RIKEN cDNA 5530400C23 gene)
- Bglap2 (bone gamma-carboxyglutamate protein 2)
- Hacd1 (3-hydroxyacyl-CoA dehydratase 1)
- Amelx (amelogenin, X-linked)
- Apoe (apolipoprotein E)
- Muc19 (mucin 19)
- Bglap3 (bone gamma-carboxyglutamate protein 3)
- Bglap (bone gamma carboxyglutamate protein)
